Set: PMC3026990 F5
Species: Homo sapiens
Database: Enrichr library PFOCR Pathways 2023
Study: PMC3026990
Set type: genes read from a pathway figure of a published paper
Resource: https://pfocr.wikipathways.org/

Genes (21):
- AGER (advanced glycosylation end-product specific receptor)
- CASP3 (caspase 3)
- CASP9 (caspase 9)
- CDC42 (cell division cycle 42)
- CXCL1 (C-X-C motif chemokine ligand 1)
- CXCL2 (C-X-C motif chemokine ligand 2)
- CXCL5 (C-X-C motif chemokine ligand 5)
- CXCL6 (C-X-C motif chemokine ligand 6)
- EGFR (epidermal growth factor receptor)
- ELN (elastin)
- FGF2 (fibroblast growth factor 2)
- HCK (HCK proto-oncogene, Src family tyrosine kinase)
- IKBKB (inhibitor of nuclear factor kappa B kinase subunit beta)
- MAPT (microtubule associated protein tau)
- MMP12 (matrix metallopeptidase 12)
- MMP13 (matrix metallopeptidase 13)
- MMP2 (matrix metallopeptidase 2)
- MMP9 (matrix metallopeptidase 9)
- MPO (myeloperoxidase)
- PPARD (peroxisome proliferator activated receptor delta)
- SELL (selectin L)
